Phenotype: cranial motor neuron
Species: Danio rerio
Database: ZFIN single-gene phenotypes, by affected structure or process
Description: Motor neuron that innervate muscles that control eye, jaw, and facial movements of the vertebrate head and parasympathetic neurons that innervate certain glands and organs.
Identifier: ZFA:0005730
Synonyms: cranial motoneuron
Parent terms: is a motor neuron; part of head
Child terms with annotated genes: branchiomotor neuron (9)
Aspect: zebrafish anatomy

Genes whose perturbation gives this phenotype (5):
- hecw2a (HECT, C2 and WW domain containing E3 ubiquitin protein ligase 2a): (determination of bilateral symmetry disrupted) rw0Tg + MO2-hecw2a ZDB-PUB-201120-157
- chd7 (chromodomain helicase DNA binding protein 7): (decreased amount) TU + MO8-chd7 ZDB-PUB-160716-5; (decreased amount) TU + MO3-chd7 ZDB-PUB-160716-5
- sfpq (splicing factor proline/glutamine-rich): (axon decreased amount) sfpq<kg41/kg41>; rw0Tg ZDB-PUB-170411-8
- dusp26 (dual specificity phosphatase 26): (axon decreased length) rw0Tg + MO1-dusp26 ZDB-PUB-170714-11
- gli1 (GLI family zinc finger 1): (absent) gli1<ts269/ts269>; rw0Tg ZDB-PUB-170817-4

Further genes annotated to more specific terms (9):
sema3e nkx6-1 cntn2 vangl2 dpysl2b cdh2 tbx20 capn1a prickle1b
